Phenotype AutoRIF
Organism: Caenorhabditis elegans
Source: WormEnrichr
Each entry lists genes linked to the term through PubMed papers that mention both.

htz-1, pho-1, mys-1, pha-4, ssl-1, hpl-2, hpl-1 (alimentary system development variant)
htz-1, pho-1, mys-1, pha-4, ssl-1, hpl-2, hpl-1 (alimentary system morphology variant)
htz-1, pho-1, mys-1, pha-4, ssl-1, hpl-2, hpl-1 (alimentary system physiology variant)
kvs-1, ced-3, spk-1, wah-1, mec-10, mec-4, aex-3 (cell death variant)
clh-3, htz-1, mys-1, mys-2, ceh-22, utx-1 (cell homeostasis metabolism variant)
ubc-14, hrg-11.3, ned-8, let-70, ubc-20 (larval physiology variant)
htz-1, pho-1, mys-1, mys-2, cdc-25.1, igdb-2, ceh-22, utx-1 (lineage variant)
plc-3, ram-5, itr-1, cyn-4, egl-8, ajm-1 (lumpy)
hcp-3, sep-1, cpar-1, exo-3, apn-1, knl-1, him-10 (nuclear division variant)
act-1, egl-4, lbp-8, lpd-3, nrf-6, nrf-5, ndg-4, nhr-80 (pale)
